Organism: Homo sapiens
Source: Gene Ontology annotations
Aspect: biological process
Evidence codes: IBA biological aspect of ancestor; IDA direct assay; IEA electronic annotation; IMP mutant phenotype

Genes annotated directly (6):
- PEX19 (peroxisomal biogenesis factor 19): involved in, IDA PMID:11402059; IDA (has input SLC25A17; has input PEX11B; has input PXMP4) PMID:14709540; IBA
- PEX16 (peroxisomal biogenesis factor 16): involved in, IMP PMID:12223482
- RAB8B (RAB8B, member RAS oncogene family): involved in, IDA (has input PEX5L) PMID:18346465
- PEX26 (peroxisomal biogenesis factor 26): involved in, IEA
- PEX5 (peroxisomal biogenesis factor 5): involved in, IMP PMID:14709540
- PEX3 (peroxisomal biogenesis factor 3): involved in, IMP PMID:15007061; IBA

GO term: protein import into peroxisome membrane
The targeting of proteins into the peroxisomal membrane. The process is not well understood, but both signals and mechanism differ from those involved in peroxisomal matrix protein import.
Identifier: GO:0045046
Synonyms: peroxisome membrane protein import; protein transport into peroxisome membrane
Parent terms: is a intracellular protein transport; is a peroxisomal membrane transport; is a protein localization to membrane; is a protein localization to peroxisome; is a establishment of protein localization to peroxisome; is a establishment of protein localization to membrane
